Glycerol Metabolism II
Homo sapiens, PathWhiz, Enrichment Map gene sets

Identifier: PW122618

Genes (6):
- FBP1 (fructose-bisphosphatase 1)
- tpiA
- eno
- ppsA
- PRKG1 (protein kinase cGMP-dependent 1)
- pgi
